GO term: chordate embryonic development
Species: Macaca mulatta
Database: Gene Ontology annotations
Description: The process whose specific outcome is the progression of the embryo over time, from zygote formation through a stage including a notochord and neural tube until birth or egg hatching.
Identifier: GO:0043009
Parent terms: is a embryo development ending in birth or egg hatching
Child terms with annotated genes: in utero embryonic development (41); somitogenesis (15); neural plate development (2); neural crest formation (10); neural tube development (39); embryonic skeletal system development (48); pharyngeal system development (21)
Aspect: biological process
Evidence codes: IBA biological aspect of ancestor; IEA electronic annotation

Genes annotated directly (1):
- CHD7 (chromodomain helicase DNA binding protein 7): involved in, IBA

Genes annotated directly: involved in, IEA (6):
CASP8, FGFR2, LRP6, PKD1, PKD2, TRIP6

Further genes annotated to more specific terms (148):
- TFAP2C (transcription factor AP-2 gamma)
- NOLC1 (nucleolar and coiled-body phosphoprotein 1)
- PTPRR (protein tyrosine phosphatase receptor type R)
- ASCL2 (achaete-scute family bHLH transcription factor 2)
- FOXI3 (forkhead box I3)
- DSCAML1 (DS cell adhesion molecule like 1)
- HORMAD1 (HORMA domain containing 1)
- HOXC9 (homeobox C9)
- KDM2B (lysine demethylase 2B)
- ZIC3 (Zic family member 3)
- TRIM71 (tripartite motif containing 71)
- BMPR1A (bone morphogenetic protein receptor type 1A)
- HOXB4 (homeobox B4)
- FOXC1 (forkhead box C1)
- EIF4A3 (eukaryotic translation initiation factor 4A3)
- LHX1 (LIM homeobox 1)
- KAT5 (lysine acetyltransferase 5)
- PCSK5 (proprotein convertase subtilisin/kexin type 5)
- PLXNA2 (plexin A2)
- FOXC2 (forkhead box C2)
- SOX15 (SRY-box transcription factor 15)
- HOXA2 (homeobox A2)
- TMEM107 (transmembrane protein 107)
- SRF (serum response factor)
- PLK4 (polo like kinase 4)
- IGF2 (insulin like growth factor 2)
- TAF10 (TATA-box binding protein associated factor 10)
- DVL1 (dishevelled segment polarity protein 1)
- CHRD (chordin)
- HOXA4 (homeobox A4)
- FOXB1 (forkhead box B1)
- GRHL3 (grainyhead like transcription factor 3)
- HOXC11 (homeobox C11)
- NOG (noggin)
- BMP4 (bone morphogenetic protein 4)
- TGFBR2 (transforming growth factor beta receptor 2)
- A0A5F8A5A0
- ADAM10 (ADAM metallopeptidase domain 10)
- DLX5 (distal-less homeobox 5)
- DLL1 (delta like canonical Notch ligand 1)
- NKX3-1 (NK3 homeobox 1)
- RIPPLY3 (ripply transcriptional repressor 3)
- TRAF6 (TNF receptor associated factor 6)
- DLX4 (distal-less homeobox 4)
- HOXD11 (homeobox D11)
- DACT1 (dishevelled binding antagonist of beta catenin 1)
- MTHFD1L (methylenetetrahydrofolate dehydrogenase (NADP+ dependent) 1 like)
- ALDH1A2 (aldehyde dehydrogenase 1 family member A2)
- UCMA (upper zone of growth plate and cartilage matrix associated)
- TGFB2 (transforming growth factor beta 2)
- ZP3 (zona pellucida glycoprotein 3)
- MARCKS (myristoylated alanine rich protein kinase C substrate)
- FUZ (fuzzy planar cell polarity protein)
- WNT5A (Wnt family member 5A)
- COBL (cordon-bleu WH2 repeat protein)
- MTHFD1 (methylenetetrahydrofolate dehydrogenase, cyclohydrolase and formyltetrahydrofolate synthetase 1)
- CNOT1 (CCR4-NOT transcription complex subunit 1)
- SIX4 (SIX homeobox 4)
- CRB2 (crumbs cell polarity complex component 2)
- FOXF1 (forkhead box F1)
- PPP2R3A (protein phosphatase 2 regulatory subunit B''alpha)
- HOXD3 (homeobox D3)
- TMED2 (transmembrane p24 trafficking protein 2)
- SOX11 (SRY-box transcription factor 11)
- HOXB9 (homeobox B9)
- BMP7 (bone morphogenetic protein 7)
- DLX1 (distal-less homeobox 1)
- ATF2 (activating transcription factor 2)
- HOXA11 (homeobox A11)
- PDGFRA (platelet derived growth factor receptor alpha)
- RBP4 (retinol binding protein 4)
- MEGF8 (multiple EGF like domains 8)
- COL1A1 (collagen type I alpha 1 chain)
- ATP6AP2 (ATPase H+ transporting accessory protein 2)
- NRBP1 (nuclear receptor binding protein 1)
- SIX1 (SIX homeobox 1)
- A0A1D5QN46
- TBX2 (T-box transcription factor 2)
- TGFB1 (transforming growth factor beta 1)
- HINFP (histone H4 transcription factor)
- EDN1 (endothelin 1)
- DSP (desmoplakin)
- SULF1 (sulfatase 1)
- ISL1 (ISL LIM homeobox 1)
- SEMA4C (semaphorin 4C)
- TCOF1 (treacle ribosome biogenesis factor 1)
- FURIN (furin, paired basic amino acid cleaving enzyme)
- RALA (RAS like proto-oncogene A)
- PHACTR4 (phosphatase and actin regulator 4)
- DYNC2I1 (dynein 2 intermediate chain 1)
- HEY2 (hes related family bHLH transcription factor with YRPW motif 2)
- KLHL12 (kelch like family member 12)
- DLX6 (distal-less homeobox 6)
- NBN (nibrin)
- SULF2 (sulfatase 2)
- ARNT2 (aryl hydrocarbon receptor nuclear translocator 2)
- KBTBD8 (kelch repeat and BTB domain containing 8)
- TBX18 (T-box transcription factor 18)
- GATA3 (GATA binding protein 3)
- IRX5 (iroquois homeobox 5)
- DLX2 (distal-less homeobox 2)
- CUL4A (cullin 4A)
- GRHL2 (grainyhead like transcription factor 2)
- LRP2 (LDL receptor related protein 2)
- SSBP3 (single stranded DNA binding protein 3)
- FOLR1 (folate receptor alpha)
- E2F8 (E2F transcription factor 8)
- HAND1 (heart and neural crest derivatives expressed 1)
- NIPBL (NIPBL cohesin loading factor)
- E2F7 (E2F transcription factor 7)
- RBPJ (recombination signal binding protein for immunoglobulin kappa J region)
- HES1 (hes family bHLH transcription factor 1)
- HDAC3 (histone deacetylase 3)
- HOXA3 (homeobox A3)
- BMPR2 (bone morphogenetic protein receptor type 2)
- TBXT (T-box transcription factor T)
- WNT11 (Wnt family member 11)
- SEMA3C (semaphorin 3C)
- GSC (goosecoid homeobox)
- SOX9 (SRY-box transcription factor 9)
- ZPR1 (ZPR1 zinc finger)
- CTNNB1 (catenin beta 1)
- BAP1 (BRCA1 associated deubiquitinase 1)
- EDNRA (endothelin receptor type A)
- DEAF1 (DEAF1 transcription factor)
- OSR1 (odd-skipped related transcription factor 1)
- TFEB (transcription factor EB)
- HOXD9 (homeobox D9)
- HAND2 (heart and neural crest derivatives expressed 2)
- PTCH1 (patched 1)
- MESP1 (mesoderm posterior bHLH transcription factor 1)
- DLX3 (distal-less homeobox 3)
- CNOT2 (CCR4-NOT transcription complex subunit 2)
- MESP2 (mesoderm posterior bHLH transcription factor 2)
- PLXNB2 (plexin B2)
- BCL10 (BCL10 immune signaling adaptor)
- VASP (vasodilator stimulated phosphoprotein)
- HOXC4 (homeobox C4)
- CNOT3 (CCR4-NOT transcription complex subunit 3)
- VPS54 (VPS54 subunit of GARP complex)
- HOXA1 (homeobox A1)
- COL2A1 (collagen type II alpha 1 chain)
- FLCN (folliculin)
- ARL13B (ADP ribosylation factor like GTPase 13B)
- GGNBP2 (gametogenetin binding protein 2)
- GCM1 (glial cells missing transcription factor 1)
- A0A1D5QGH4
- PRICKLE1 (prickle planar cell polarity protein 1)
